Esrrb
Mus musculus, miEAA, TransmiR Transcription factors precursor

microRNAs (101):
mmu-mir-7047, mmu-mir-7652, mmu-mir-669e, mmu-mir-292b, mmu-mir-5113, mmu-mir-499, mmu-mir-6374, mmu-mir-7653, mmu-mir-6769b, mmu-mir-295, mmu-mir-8112, mmu-mir-1938, mmu-mir-672, mmu-mir-7092, mmu-mir-7063, mmu-mir-7023, mmu-mir-466m, mmu-mir-669d, mmu-mir-6898, mmu-mir-500, mmu-mir-294, mmu-mir-1198, mmu-mir-290a, mmu-mir-677, mmu-mir-692-1,
mmu-mir-7009, mmu-mir-483, mmu-mir-6990, mmu-let-7g, mmu-mir-5620, mmu-mir-6978, mmu-mir-7042, mmu-mir-7039, mmu-mir-193a, mmu-mir-6998, mmu-mir-532, mmu-mir-101c, mmu-mir-152, mmu-mir-26b, mmu-mir-3471-1, mmu-mir-6908, mmu-mir-682, mmu-mir-935, mmu-mir-681, mmu-mir-6960, mmu-mir-3098, mmu-mir-290b, mmu-mir-7029, mmu-mir-1960, mmu-mir-320,
mmu-mir-5104b, mmu-mir-5100, mmu-mir-7220, mmu-mir-501, mmu-mir-7015, mmu-mir-6546, mmu-mir-291b, mmu-mir-3082, mmu-mir-743b, mmu-mir-7657, mmu-mir-1904, mmu-mir-7003, mmu-mir-6926, mmu-mir-669l, mmu-mir-669f, mmu-mir-8105, mmu-mir-3089, mmu-mir-8111, mmu-mir-291a, mmu-mir-743a, mmu-mir-5135, mmu-mir-7666, mmu-mir-6956, mmu-mir-6957, mmu-mir-293,
mmu-mir-466f-1, mmu-mir-7682, mmu-mir-292a, mmu-mir-125a, mmu-mir-6905, mmu-mir-7048, mmu-mir-7030, mmu-mir-6961, mmu-mir-3094, mmu-mir-5126, mmu-mir-6927, mmu-mir-466f-2, mmu-mir-6935, mmu-let-7e, mmu-mir-99b, mmu-mir-1968, mmu-mir-362, mmu-mir-6236, mmu-mir-1983, mmu-mir-22, mmu-mir-6931, mmu-mir-669b, mmu-mir-7005, mmu-mir-6930, mmu-mir-1192,
mmu-mir-188
